Organism: Arabidopsis thaliana
Source: Gene Ontology annotations
Aspect: molecular function
Evidence codes: IBA biological aspect of ancestor; IDA direct assay; IEA electronic annotation; ISS sequence or structural similarity

Genes annotated directly (1):
- SR: enables, IDA PMID:16483618; IEA; IBA; ISS PMID:16483618

GO term: serine racemase activity
Catalysis of the reaction: L-serine = D-serine.
Identifier: GO:0030378
Parent terms: is a amino-acid racemase activity
